# HIF1A-AS2 (HIF1A antisense RNA 2)

Organism: Homo sapiens
Source: LncTarD

Positively regulated targets (6):
- HMGA1 (high mobility group AT-hook 1): Glioblastoma, cell stemness(+); PMID 27264189
- NANOG (Nanog homeobox): Cervical cancer, epithelial to mesenchymal transition(+);cell proliferation(+);cell migration(+);cell invasion(+); PMID 33243752
- PHLDA1 (pleckstrin homology like domain family A member 1): Pre-eclampsia, interact with protein, cell proliferation(-);cell migration(-); PMID 31085354
- HIF1A (hypoxia inducible factor 1 subunit alpha): Ischemic stroke, ceRNA(miR-153-3p), angiogenesis(+); PMID 28985553
- TRIM44 (TRIM family member 44): Myocardial infarction, ceRNA(miR-623), cell injury(-); PMID 32222118
- ATF2 (activating transcription factor 2): Atherosclerosis, inflammatory response(-); PMID 33133688

Negatively regulated targets (6):
- BCL2 (BCL2 apoptosis regulator): Glioblastoma, radiosensitivity(-); PMID 30606477
- BAX (BCL2 associated X, apoptosis regulator): Glioblastoma, radiosensitivity(-); PMID 30606477
- Caspase7: Glioblastoma, radiosensitivity(-); PMID 30606477
- miR-129-5p: Osteosarcoma, sponge, cell proliferation(+);cell cycle(+);cell invasion(+);; PMID 31866584
- miR-153-3p: Osteonecrosis, sponge, cell differentiation(+); PMID 32714991
- TP53 (tumor protein p53): Urinary bladder cancer, transcriptional regulation, chemoresistance(+);apoptosis process(-); PMID 30216500
